Organism: Homo sapiens
Source: Harmonizome dataset MiRTarBase microRNA Targets
Set type: microRNA
Association: target gene-microRNA associations from low-throughput or high-throughput microRNA targeting studies
Measurement: association by data aggregation

Genes (42):
- AGO1 (argonaute RISC component 1)
- ARHGEF3 (Rho guanine nucleotide exchange factor 3)
- BLCAP (BLCAP apoptosis inducing factor)
- CASP3 (caspase 3)
- CCND3 (cyclin D3)
- CDH1 (cadherin 1)
- CDH2 (cadherin 2)
- CEBPA (CCAAT enhancer binding protein alpha)
- DMKN (dermokine)
- EED (embryonic ectoderm development)
- EID1 (EP300 interacting inhibitor of differentiation 1)
- EZH2 (enhancer of zeste 2 polycomb repressive complex 2 subunit)
- FABP4 (fatty acid binding protein 4)
- H2AX (H2A.X variant histone)
- H2BC11 (H2B clustered histone 11)
- H2BC12 (H2B clustered histone 12)
- HIF1A (hypoxia inducible factor 1 subunit alpha)
- IGF1R (insulin like growth factor 1 receptor)
- LPL (lipoprotein lipase)
- MMP3 (matrix metallopeptidase 3)
- MXD1 (MAX dimerization protein 1)
- NVL (nuclear VCP like)
- PHKG2 (phosphorylase kinase catalytic subunit gamma 2)
- PLEK2 (pleckstrin 2)
- PPARG (peroxisome proliferator activated receptor gamma)
- PPP1R13B (protein phosphatase 1 regulatory subunit 13B)
- PTK2 (protein tyrosine kinase 2)
- RARA (retinoic acid receptor alpha)
- RELN (reelin)
- RGS12 (regulator of G protein signaling 12)
- RHOC (ras homolog family member C)
- ROCK2 (Rho associated coiled-coil containing protein kinase 2)
- SERPINE1 (serpin family E member 1)
- SIRT1 (sirtuin 1)
- SLC45A3 (solute carrier family 45 member 3)
- SNAI2 (snail family transcriptional repressor 2)
- SOX4 (SRY-box transcription factor 4)
- SUZ12 (SUZ12 polycomb repressive complex 2 subunit)
- TERT (telomerase reverse transcriptase)
- TOR2A (torsin family 2 member A)
- VIM (vimentin)
- ZEB2 (zinc finger E-box binding homeobox 2)

Set: hsa-miR-138-5p
Link: http://mirtarbase.mbc.nctu.edu.tw/php/detail.php?mirtid=MIRT006388
